GO0005528 fk506 binding
Homo sapiens, miEAA, miRWalk GO mature

microRNAs (40):
hsa-miR-132-3p, hsa-miR-197-3p, hsa-miR-328-3p, hsa-miR-505-5p, hsa-miR-877-3p, hsa-let-7a-5p, hsa-miR-128-3p, hsa-miR-1301-3p, hsa-miR-760, hsa-miR-93-3p, hsa-miR-18a-3p, hsa-miR-92b-3p, hsa-miR-149-5p, hsa-miR-103a-3p, hsa-miR-218-5p, hsa-miR-23a-3p, hsa-miR-744-5p, hsa-miR-423-5p, hsa-miR-124-3p, hsa-miR-421, hsa-miR-93-5p, hsa-miR-615-3p, hsa-miR-26b-5p, hsa-miR-99b-3p, hsa-miR-92a-3p,
hsa-miR-484, hsa-let-7b-5p, hsa-miR-183-5p, hsa-let-7c-5p, hsa-miR-320a-3p, hsa-miR-21-5p, hsa-miR-324-3p, hsa-miR-122-5p, hsa-miR-22-3p, hsa-miR-155-5p, hsa-miR-335-5p, hsa-miR-98-5p, hsa-miR-24-3p, hsa-miR-375-3p, hsa-miR-181a-5p
